# Setleis syndrome GSE16524

Organism: Homo sapiens
Source: Enrichr library Disease Signatures from GEO up 2014
Set type: genes differentially expressed in disease samples or models against controls
Resource: http://www.ncbi.nlm.nih.gov/geo/

Genes (300):
ADHFE1, AHR, ALMS1, ANKDD1A, ANKRD31, ANKRD36, APC, APOOL, ARMC1, ARMC6, ASPDH, ATAD2, ATF7IP2, ATM, ATXN7, BCKDHB, BEND7, BLOC1S2, BMS1P1, BTBD10, BTF3L4, C18orf54, C2orf68, C2orf69, CALM1,
CARD14, CBX5, CC2D2A, CCDC146, CCDC152, CCNB3, CCT6A, CDCA7L, CDK5RAP2, CEP290, CEP97, CFAP298, CHMP4B, CIP2A, CKAP2, CLCN5, CLDN10-AS1, CNOT7, CPS1, CPT1A, CRAMP1, CREB3L4, CRYGS, CS, CSTF3,
DAZAP1, DCK, DENR, DHX33, DLD, DROSHA, DSTYK, DUT, DYNC2I2, EDAR, EEF2K, EIF2S1, ELL3, ENO4, EPC2, ERAP1, EXOC3L1, FAM215A, FAM241A, FAM24B, FAN1, FANCF, FANCL, FANCM, FKBP5,
FKSG49, FMNL2, FMO5, FZD6, GAPT, GH1, GMPS, GPATCH8, GPRASP2, GSTK1, HACD3, HBBP1, HIBCH, HINT1, HLTF, HNRNPA3, HOXB13, HOXD8, HTR2B, HYDIN, KIAA0513, KLHL14, KLK3, KNTC1, KPNA3,
LARP1B, LGALS3, LIN28A, LMO7, LOC100128288, LOC100130691, LOC153684, LOC400940, LOC642236, LOC727924, LOC729506, LOC729839, LRRC57, LRRCC1, LSM2, LSM5, LYRM1, LYRM7, MAPKAPK3, MCM4, MCM6, METTL14, METTL17, MIF4GD, MLH1,
MPHOSPH9, MRPL1, MRPS16, MRPS18B, MRTO4, MSH2, MTHFD1L, MTIF2, MTMR9, MYO19, NACA4P, NACC1, NBPF1, NCSTN, NDUFA10, NDUFB6, NDUFS8, NEMF, NIPSNAP3A, NOC2L, NOL9, NUBPL, NUP107, NUP155, OMA1,
OR2L2, OR8D2, ORC3, OSGEPL1, OTUD6B, PAQR8, PARP2, PCDHA2, PCDHGA3, PDE7A, PEX2, PEX26, PFAS, PFDN6, PGAP1, PGM5-AS1, PHF5A, PHKA2, PLAG1, PLD6, PLEKHG4, PNPO, POLA1, POLE, POLR1HASP,
POLR3A, POM121, PPIL1, PPP1R12A, PRIM1, PRPF19, PRPF40A, PRR14L, PSMC2, PTPRS, PUM2, QSER1, RAB3GAP1, RAD23B, RAD51C, RALGPS2, RBFOX2, RBL1, RBM12, RBM15, RBM25, RBM4, RECK, REV1, RHOBTB3,
RIOX2, RNASEH1, RNPC3, RO60, ROBO1, RPF2, RPL35A, RPLP1, RREB1, RSAD1, RTTN, RWDD2B, RXYLT1, SCP2, SESTD1, SFXN4, SHTN1, SIRT5, SKAP2, SLC16A4, SLC20A1, SLC25A19, SLC35D4, SLC39A3, SLC9A2,
SMC4, SMG6, SNHG8, SPIN4, SPOPL, SRGAP2, SRSF1, SRSF7, SSBP1, STAM, STIL, STK17B, STOML1, STRBP, SUGP2, SYN3, SYNJ2BP, TACC1, TAF13, TAFA2, TBC1D5, TCF12, TCF19, TEDC2, THAP10,
THEM4, THSD4, THYN1, TM4SF18, TM7SF3, TMED4, TMED9, TNFRSF10A, TNFRSF10A-DT, TOP1, TPMT, TRA2A, TRIM34, TRIM65, TTL, TUBGCP5, UBR7, UNC80, UQCRC2, URI1, USP13, USP15, UTP15, VANGL1, VPS11,
VPS13A, VPS29, WARS2, WDFY3-AS2, WDR5B, ZBTB35, ZC3HC1, ZDHHC15, ZFP37, ZMYND19, ZMYND8, ZNF124, ZNF207, ZNF300, ZNF460, ZNF467, ZNF562, ZNF611, ZNF682, ZNF7, ZNF706, ZNF738, ZNF785, ZNF804A, ZWILCH

Study: GSE16524
